Organism: Mus musculus
Source: miEAA, GO Annotations indirect mature

microRNAs (7):
- mmu-miR-26a-5p
- mmu-miR-669n
- mmu-miR-741-3p
- mmu-miR-26b-5p
- mmu-miR-1298-5p
- mmu-miR-592-5p
- mmu-miR-3104-3p

microRNA set: dolichol biosynthetic process (GO:0019408)
